# GO0031616 spindle pole centrosome

Organism: Mus musculus
Source: miEAA, miRWalk GO mature

microRNAs (5):
- mmu-let-7b-5p
- mmu-miR-136-5p
- mmu-miR-26a-5p
- mmu-miR-324-3p
- mmu-miR-511-3p
